GO term: aromatic amino acid biosynthetic process
Species: Schizosaccharomyces pombe
Database: Gene Ontology annotations
Description: The chemical reactions and pathways resulting in the formation of an amino acid whose structure includes an aromatic ring.
Identifier: GO:0009073
Synonyms: aromatic amino acid family anabolism; aromatic amino acid family biosynthesis; aromatic amino acid family formation; aromatic amino acid family synthesis
Parent terms: is a aromatic amino acid metabolic process; is a carboxylic acid biosynthetic process
Child terms with annotated genes: L-histidine biosynthetic process (8); L-tryptophan biosynthetic process (4); L-tyrosine biosynthetic process (2); 4-aminobenzoate biosynthetic process (1); L-phenylalanine biosynthetic process (2)
Aspect: biological process
Evidence codes: IBA biological aspect of ancestor; IEA electronic annotation

Genes annotated directly (1):
- aro1 (multifunctional aromatic polypeptide Aro1): involved in, IEA

Genes annotated directly: involved in, IEA; IBA (4):
- aro7 (chorismate mutase)
- SPOM_SPAP8A3.07C (phospho-2-dehydro-3-deoxyheptonate aldolase)
- SPOM_SPAC24H6.10C (phospho-2-dehydro-3-deoxyheptonate aldolase)
- aro2 (chorismate synthase)

Further genes annotated to more specific terms (16):
- abz1 (para-aminobenzoate synthase)
- his1 (ATP phosphoribosyltransferase)
- his2 (histidinol dehydrogenase His2)
- his3 (bifunctional histidinol-phosphate aminotransferase/imidazole acetol phosphate transaminase His3)
- his4 (imidazoleglycerol-phosphate synthase)
- his5 (imidazoleglycerol-phosphate dehydratase His5)
- his6 (1-(5-phosphoribosyl)-5-)
- his7 (phosphoribosyl-AMP cyclohydrolase/phosphoribosyl-ATP pyrophosphohydrolase His7)
- pha2 (prephenate dehydratase Pha2)
- SPOM_SPAC56E4.03 (aromatic aminotransferase)
- SPOM_SPCC1672.01 (histidinol-phosphatase)
- trp1 (anthranilate synthase component II)
- trp2 (tryptophan synthase)
- trp3 (anthranilate synthase component I)
- trp4 (phosphoribosylanthranilate transferase Trp4)
- tyr1 (NADP-dependent prephenate dehydrogenase Tyr1)
